Organism: Homo sapiens
Source: Harmonizome dataset GeneRIF Biological Term Annotations
Set type: biological term
Association: gene-biological term associations from literature-supported statements describing functions of genes
Measurement: association by literature curation

Genes (7):
- GRB2 (growth factor receptor bound protein 2)
- MADD (MAP kinase activating death domain)
- MAP3K1 (mitogen-activated protein kinase kinase kinase 1)
- MAP3K2 (mitogen-activated protein kinase kinase kinase 2)
- SOS1 (SOS Ras/Rac guanine nucleotide exchange factor 1)
- SOS2 (SOS Ras/Rho guanine nucleotide exchange factor 2)
- TNF (tumor necrosis factor)

Set: sos12
